# PD006173

Organism: Homo sapiens
Source: Probes & Drugs

Targets (30):
- HSD17B10 (hydroxysteroid 17-beta dehydrogenase 10): biochemical pActivity 5.2
- HIF1A (hypoxia inducible factor 1 subunit alpha): biochemical pActivity 5.6
- RECQL (RecQ like helicase): biochemical pActivity 4.7
- CHRM1 (cholinergic receptor muscarinic 1): biochemical pActivity 6.25
- DRD5 (dopamine receptor D5): biochemical pActivity 6.68
- MAPT (microtubule associated protein tau): biochemical pActivity 4.75
- THPO (thrombopoietin): biochemical pActivity 5.0
- CYP1A2 (cytochrome P450 family 1 subfamily A member 2): biochemical pActivity 4.9
- MTOR (mechanistic target of rapamycin kinase): cellular pActivity 4.73
- GMNN (geminin DNA replication inhibitor): biochemical pActivity 4.5
- MAPK1 (mitogen-activated protein kinase 1): biochemical pActivity 4.9
- PMP22 (peripheral myelin protein 22): biochemical pActivity 4.42
- MEX-5: biochemical pActivity 5.5
- POS-1: biochemical pActivity 5.27
- DRD3 (dopamine receptor D3): biochemical pActivity 6.68
- KMT2A (lysine methyltransferase 2A): biochemical pActivity 4.55
- DRD2 (dopamine receptor D2): biochemical pActivity 6.68
- PKM (pyruvate kinase M1/2): biochemical pActivity 4.4
- GNAI1 (G protein subunit alpha i1): biochemical pActivity 4.6
- RGS12 (regulator of G protein signaling 12): biochemical pActivity 4.6
- FFP: biochemical pActivity 4.4
- FBXO3 (F-box protein 3): biochemical pActivity 4.85
- LMNA (lamin A/C): biochemical pActivity 4.78
- KDM4E (lysine demethylase 4E): biochemical pActivity 4.6
- NPSR1 (neuropeptide S receptor 1): biochemical pActivity 5.0
- NFKB1 (nuclear factor kappa B subunit 1): biochemical pActivity 5.05
- DRD4 (dopamine receptor D4): biochemical pActivity 6.68
- ALDH1A1 (aldehyde dehydrogenase 1 family member A1): biochemical pActivity 4.5
- HPGD (15-hydroxyprostaglandin dehydrogenase): biochemical pActivity 5.5
- DRD1 (dopamine receptor D1): biochemical pActivity 6.68
